Organism: Homo sapiens
Source: Probes & Drugs

Targets (43):
- CLK1 (CDC like kinase 1): biochemical pActivity 5.66
- MAPK15 (mitogen-activated protein kinase 15): biochemical pActivity 6.58
- CDK19 (cyclin dependent kinase 19): inhibitor; drug target
- PRKD2 (protein kinase D2): biochemical pActivity 6.99
- CDK6 (cyclin dependent kinase 6): inhibitor; drug target
- CCNT1 (cyclin T1): biochemical pActivity 6.86
- CDK5R1 (cyclin dependent kinase 5 regulatory subunit 1): biochemical pActivity 8.3
- PAK4 (p21 (RAC1) activated kinase 4): biochemical pActivity 6.06
- CDK18 (cyclin dependent kinase 18): inhibitor; drug target
- STK26 (serine/threonine kinase 26): biochemical pActivity 6.76
- ERCC2 (ERCC excision repair 2, TFIIH core complex helicase subunit): biochemical pActivity 8.0
- PHKG2 (phosphorylase kinase catalytic subunit gamma 2): biochemical pActivity 6.0
- CDK20 (cyclin dependent kinase 20): inhibitor; drug target
- CDK8 (cyclin dependent kinase 8): inhibitor; drug target
- PRKD3 (protein kinase D3): biochemical pActivity 7.19
- CDK11B (cyclin dependent kinase 11B): inhibitor; drug target
- CLK2 (CDC like kinase 2): biochemical pActivity 8.15
- CDK12 (cyclin dependent kinase 12): biochemical pActivity 5.44
- CDK16 (cyclin dependent kinase 16): biochemical pActivity 6.35
- GSK3A (glycogen synthase kinase 3 alpha): biochemical pActivity 7.54
- ULK1 (unc-51 like autophagy activating kinase 1): biochemical pActivity 6.08
- GSK3B (glycogen synthase kinase 3 beta): biochemical pActivity 7.51
- FARSB (phenylalanyl-tRNA synthetase subunit beta): biochemical pActivity 8.52
- MAPK3 (mitogen-activated protein kinase 3): biochemical pActivity 5.63
- CDK3 (cyclin dependent kinase 3): biochemical pActivity 8.1
- CDK5 (cyclin dependent kinase 5): biochemical pActivity 7.59
- CCNH (cyclin H): biochemical pActivity 8.0
- CDK14 (cyclin dependent kinase 14): inhibitor; drug target
- CDK13 (cyclin dependent kinase 13): biochemical pActivity 5.45
- CCNA2 (cyclin A2): biochemical pActivity 8.1
- CCNE1 (cyclin E1): biochemical pActivity 8.1
- CDK15 (cyclin dependent kinase 15): inhibitor; drug target
- CDK10 (cyclin dependent kinase 10): inhibitor; drug target
- CCNB1 (cyclin B1): biochemical pActivity 7.22
- CDK4 (cyclin dependent kinase 4): biochemical pActivity 7.21
- CDK17 (cyclin dependent kinase 17): inhibitor; drug target
- CDK2 (cyclin dependent kinase 2): inhibitor; biochemical pActivity 7.56
- CDK9 (cyclin dependent kinase 9): biochemical pActivity 6.86
- CDK7 (cyclin dependent kinase 7): biochemical pActivity 8.05
- PRKCQ (protein kinase C theta): biochemical pActivity 5.63
- CCND1 (cyclin D1): biochemical pActivity 7.21
- CDK1 (cyclin dependent kinase 1): biochemical pActivity 7.22
- CCNA1 (cyclin A1): biochemical pActivity 8.1

Compound: PHA-793887
